increased cell number
Drosophila melanogaster, FlyBase phenotype annotations (phenotypic class, or the anatomical structure affected)

Phenotype that is an increase in the number of cells in a whole animal or in some specific organ, tissue or clone of cells compared to wild-type.

Identifier: FBcv:0000362
Parent terms: is a abnormal cell number
Child terms with annotated genes: hyperplasia (78); neoplasia (43)
Aspect: phenotypic class

Genes whose perturbation gives this phenotype (214):
- DCP2: DCP2<tb> (larval stage) PMID:32591349
- msps: msps<P18> (third instar larval stage) PMID:26953351
- mud: mud<2> (larval stage) PMID:8313986
- shrb: shrb<G5> (larval stage, somatic clone) PMID:38828842
- Dronc: Dronc<I24> (somatic clone) PMID:22555454; Dronc<I29> (somatic clone) PMID:22555454; Dronc<51> (somatic clone) PMID:22555454; 2 more
- aurA (aurora A): aurA<14641> (larval stage) PMID:17182871; aurA<8839> (third instar larval stage) PMID:35377889
- N: N<+tCos479> (embryonic stage) PMID:33937259; N<55e11> (embryonic stage) PMID:28306050; N<Ax-16> (larval stage, somatic clone) PMID:10706613; 14 more
- bib: bib<III9-5> (embryonic stage) PMID:28306050; bib<S1538> (embryonic stage) PMID:29869981
- scrib (scribble): scrib<1> (somatic clone) PMID:20432470; scrib<A128> (larval stage, somatic clone) PMID:15020417; scrib<1> (larval stage) PMID:24582964
- pros: pros<17> (third instar larval stage) PMID:28350987; pros<17> (embryonic stage, somatic clone) PMID:17141154; pros<17> (larval stage, somatic clone) PMID:16564014; 3 more
- CG11426: CG11426<d05846> (third instar larval stage) PMID:34047015
- Arl2: Arl2<Δ156> (somatic clone, third instar larval stage) PMID:26953351; Arl2<Δ309> (somatic clone, third instar larval stage) PMID:26953351
- kuz: kuz<e29-4> (embryonic stage, recessive) PMID:27070787; kuz<e29-4> (embryonic stage) PMID:22241838
- Cbl: Cbl<KG03080> (third instar larval stage) PMID:28993397
- CG9062: Uaf1<3> (adult stage, cell non-autonomous, somatic clone) PMID:37798281; Uaf1<4> (adult stage, cell non-autonomous, somatic clone) PMID:37798281
- neur (neuralized): neur<11> (embryonic stage 10) PMID:28400441; neur<KX9> (embryonic stage) PMID:28306050; neur<11> (cell autonomous, pupal stage, somatic clone) PMID:28386027
- ap: ap<UGO35> (embryonic stage 16) PMID:34162956
- Nct: Nct<ST1> (somatic clone) PMID:16145661; Nct<ST2> (somatic clone) PMID:16145661
- EMC1: EMC1<BG02000> (adult stage, somatic clone) PMID:38031990
- Sox21a: Sox21a<JC2> (adult stage, progressive) PMID:27187149; Sox21a<JC1> (adult stage, progressive) PMID:27187149
- fu (fused): fu<52> (oogenesis, oogenesis) PMID:16516445; fu<41> (oogenesis, oogenesis) PMID:16516445; fu<50> (oogenesis, oogenesis) PMID:16516445; 1 more
- rno: rno<3> (pupal stage, somatic clone) PMID:19744473; rno<3> (somatic clone, third instar larval stage) PMID:19744473; rno<1> (somatic clone, third instar larval stage) PMID:19744473
- mir-14: mir-14<Δ1> (third instar larval stage) PMID:24931604
- kibra: kibra<2> (somatic clone) PMID:20159600
- fzr: fzr<ie28> (dorsal closure stage, recessive) PMID:29898917; fzr<3> (third instar larval stage) PMID:18430931; fzr<ie28> (late embryonic stage, recessive) PMID:29898917
- brk: brk<M68> (somatic clone) PMID:15371310
- lin: lin<2> (embryonic stage) PMID:11784087
- brat: brat<k06028> (third instar larval stage) PMID:28350987; brat<11> (germline clone) PMID:21238926; brat<2L-192-9> (somatic clone, third instar larval stage) PMID:16564014; 1 more
- sav (salvador): sav<shrp-1> (pupal stage, somatic clone) PMID:12421711; sav<2> (P-stage, somatic clone - tissue specific) PMID:32122936; sav<3> (somatic clone) PMID:12202036; 4 more
- pygo: pygo<S123> (adult stage, somatic clone) PMID:27190037; pygo<S123> (adult stage, cell non-autonomous, somatic clone) PMID:27190037
- wuho: wuho<7> (oogenesis, oogenesis) PMID:16762337
- DnaJ-1: DnaJ-1<A> (recessive, third instar larval stage) PMID:28742844
- pgc: pgc<Δ> (oogenesis, oogenesis) PMID:29198563
- mxc: mxc<16a-1> (larval stage) PMID:12454071; mxc<G43> (larval stage) PMID:12454071; mxc<1> (larval stage) PMID:12454071
- dsh: dsh<3> (somatic clone) PMID:29714689
- Graf: Graf<1> (third instar larval stage) PMID:28993397
- mnb (minibrain): mnb<2> (third instar larval stage) PMID:27510975; mnb<e02428> (third instar larval stage) PMID:27510975; mnb<1> (third instar larval stage) PMID:27510975
- l(2)gl (lethal (2) giant larvae): l(2)gl<4> (somatic clone - Minute background) PMID:20374622; l(2)gl<334> (larval stage) PMID:16357871; l(2)gl<4> (cell non-autonomous, somatic clone) PMID:20374622; 1 more
- pnt: pnt<Δ88> (embryonic stage) PMID:29869981; pnt<unspecified> (embryonic stage, somatic clone) PMID:12756183; pnt<P1-90> (larval stage) PMID:27510969
- Vps35: Vps35<1> (larval stage, somatic clone) PMID:30176986; Vps35<E42> (larval stage) PMID:30176986
- GlcAT-P: GlcAT-P<MI05251> (embryonic stage 12) PMID:30910009
- mam: mam<S4648> (embryonic stage) PMID:29869981; mam<31> (embryonic stage) PMID:28306050; mam<23> (embryonic stage) PMID:28306050; 1 more
- Su(H)::Mmus\Rbpj: Su(H)::Mmus\Rbpj<S221A> (larval stage) PMID:33937259
- Sara: Sara<12> (adult stage) PMID:24803650
- ptc: ptc<9> (embryonic stage) PMID:15893978; ptc<16> (cell autonomous, oogenesis, somatic clone) PMID:11463375; ptc<S2> (oogenesis, somatic clone) PMID:10769240; 3 more
- DCAF12: DCAF12<Δ1> (P-stage) PMID:26972874
- l(3)mbn: l(3)mbn<unspecified> PMID:12598653
- smg: smg<47> (embryonic stage, maternal effect) PMID:38608012
- PGRP-SD: PGRP-SD<sk1> (adult stage) PMID:30446385
- CycE: CycE<hs.PR> (embryonic stage) PMID:35939521; CycE<01672> (oogenesis, oogenesis) PMID:8843202; CycE<I.hs.2sev> (adult stage) PMID:10790398
- ds: ds<38k> (somatic clone) PMID:10842062
- Ppcs: Ppcs<1> (female)
- dlg1 (discs large 1): dlg1<A40.2> (larval stage) PMID:29870719; dlg1<A40.2> (larval stage) PMID:24582964
- btl: btl<dev1> (larval stage) PMID:33395389
- Schip1: Schip1<49> (P-stage, somatic clone) PMID:26954546
- mtm: mtm<null> (P-stage, somatic clone - tissue specific) PMID:36285521; mtm<ΔC> (P-stage, somatic clone - tissue specific) PMID:36285521; mtm<ΔN> (P-stage, somatic clone - tissue specific) PMID:36285521
- tara (taranis): tara<03881> (embryonic stage) PMID:28665982
- WASp: WASp<3> (embryonic stage) PMID:34323270
- hh: hh<hs.PI> (oogenesis, oogenesis, temperature conditional) PMID:8620839; hh<hs.PI> (oogenesis, oogenesis) PMID:11688569; hh<hs.PI> (oogenesis, oogenesis) PMID:8898240
- bnl: bnl<06916> (larval stage) PMID:33395389
- flw: flw<FP41> (recessive, somatic clone) PMID:21490061
- trx: trx<E2> PMID:33724181; trx<67c> (somatic clone) PMID:15020417; trx<E2> (somatic clone) PMID:15020417
- klu: klu<212lR51C> (larval stage) PMID:32556724
- hyx: hyx<HT622> (larval stage, somatic clone) PMID:36223339; hyx<w12-46> (larval stage, somatic clone) PMID:36223339
- p53: p53<A1> (embryonic stage) PMID:35820415; p53<AΔ5> (embryonic stage) PMID:35820415; p53<A2> (embryonic stage) PMID:35820415; 1 more
- rumi: rumi<44> (third instar larval stage, conditional) PMID:27129198
- Uvrag: Uvrag<GS17330> (somatic clone) PMID:21729695; Uvrag<B21> (adult stage, somatic clone) PMID:26921396; Uvrag<LL03097> (adult stage, somatic clone) PMID:26921396
- spi: spi<s.UAS> (embryonic stage 12) PMID:19064711; spi<s.UAS> (embryonic stage 13) PMID:19064711
- sgg: sgg<M1-1> (oogenesis, somatic clone) PMID:12783796
- esg: esg<GD1437> (larval stage) PMID:25501037
- faf: faf<FO8> (third instar larval stage) PMID:11102374
- mats (mob as tumor suppressor): mats<roo> (larval stage, somatic clone) PMID:15766530
- ASPP: ASPP<8> PMID:18061561
- pum: pum<04277> (third instar larval stage) PMID:10471709; pum<06897> (third instar larval stage) PMID:10471709
- Tl: Tl<10b> (larval stage) PMID:15489525; Tl<10b> (larval stage) PMID:15882582; Tl<10b> (dominant, larval stage) PMID:38035083
- EMC3: EMC3<e02662> (adult stage, somatic clone) PMID:38031990
- CG12744: CG12744<GE13306> (adult stage) PMID:29074370
- Rbf: Rbf<15aΔ> (somatic clone, third instar larval stage) PMID:19744473
- Cph: Cph<1> (embryonic stage) PMID:36069896
- Su(var)3-3: Su(var)3-3<ΔN> (cell non-autonomous, oogenesis, somatic clone) PMID:24625679
- hpo: hpo<MGH1> (somatic clone) PMID:12941274; hpo<BF33> (somatic clone) PMID:14561774; hpo<MGH3> (somatic clone) PMID:12941274; 4 more
- eater: eater<1> (larval stage, recessive) PMID:32009293
- Adar: Adar<7> (progressive, spermatogenesis) PMID:38891830
- Sdr: Sdr<Df> PMID:23307869; Sdr<1> PMID:23307869
- stg: stg<hwy> (adult stage) PMID:10452846
- Whamy: Whamy<Δ109> (prepupal stage) PMID:26675239
- vib: vib<133> (larval stage, somatic clone) PMID:29482721
- not: not<1> (oogenesis, somatic clone) PMID:33988679
- Gyc88E: Gyc88E<V474M> (larval stage) PMID:39185012
- spdo: spdo<C55> (embryonic stage) PMID:41122815; spdo<27> (somatic clone) PMID:23185131
- bgcn: bgcn<1> (germline clone, oogenesis, oogenesis) PMID:39067502; bgcn<2> PMID:25412508; bgcn<QS2> (somatic clone, spermatogenesis) PMID:9334284
- IntS8: IntS8<SH1314> (germline clone, progressive) PMID:36641752
- PEK: PEK<ΔLD> (adult stage, dominant) PMID:40034858
- ana2: ana2<169> (larval stage) PMID:21920316; ana2<719> (larval stage) PMID:21920316
- shn: shn<7.1> (somatic clone, spermatogenesis) PMID:9334286; shn<3.3> (somatic clone, spermatogenesis) PMID:9334286
- Ero1L: Ero1L<335QRS> (adult stage, somatic clone) PMID:25945494
- Cdk1: Cdk1<AF.hs> (spermatogenesis) PMID:16107480
- dpr10: dpr10<+10F> (adult stage) PMID:35385751
- Tnks: Tnks<19> (adult stage, cell non-autonomous, somatic clone) PMID:27190037; Tnks<19> (adult stage, somatic clone) PMID:27190037
- Pez: Pez<CB-5380-3> (embryonic stage) PMID:33296680; Pez<2> (embryonic stage) PMID:33296680
- cic: cic<Q474X> (somatic clone) PMID:17398096; cic<fet-U6> (adult stage, somatic clone) PMID:26683696
- egr: egr<1> (embryonic stage, conditional) PMID:25754009
- ago: ago<3> (somatic clone) PMID:11565033; ago<1> (somatic clone) PMID:15182669; ago<1> (somatic clone) PMID:11565033; 1 more
- fra: fra<3> (somatic clone) PMID:35472309
- Lint-1: Lint-1<1> (oogenesis, oogenesis) PMID:29511022
- ft: ft<k07918> (somatic clone) PMID:15652705; ft<8> (somatic clone) PMID:16996265; ft<4> (somatic clone) PMID:15110045; 4 more
- Usp12-46: Usp12-46<MI02353> (adult stage, cell non-autonomous, somatic clone) PMID:37798281; Usp12-46<1> (adult stage, cell non-autonomous, somatic clone) PMID:37798281
- O-fut1: Ofut1<R245AKI> (third instar larval stage) PMID:27129198
- lsn: lsn<ZZ13> (larval stage, somatic clone) PMID:20460366
- put: put<135> (somatic clone, spermatogenesis) PMID:9334286
- EP1388: EP1388<EP1388> (spermatogenesis) PMID:15238523
- kis: kis<EC1> (adult stage, recessive, somatic clone) PMID:31112698; kis<10D26> (adult stage, recessive, somatic clone) PMID:31112698; kis<1> (adult stage, recessive, somatic clone) PMID:31112698; 1 more
- alphaTub67C: αTub67C<Hsp70.PT> (spermatogenesis) PMID:34017013
- Smox: Smox<F4> (late third instar larval stage) PMID:23293296
- Pp2A-29B (Protein phosphatase 2A at 29B): Pp2A-29B<GD17607> (larval stage) PMID:19502489
- Ras85D (Ras oncogene at 85D): Ras85D<G12V.sev> (adult stage) PMID:20386724
- rho: rho<UAS.cdCa> (pupal stage) PMID:25813543; rho<UAS.cdCa> (embryonic stage 13) PMID:19064711; rho<UAS.cdCa> (embryonic stage 12) PMID:19064711
- Arc1: Arc1<E8> (adult stage) PMID:34323271
- Mlf: Mlf<ΔC1> (recessive, third instar larval stage) PMID:28742844
- eya: eya<cli-IID> (larval stage, somatic clone) PMID:9428512
- mgr: mgr<G5308> (third instar larval stage) PMID:27025979
- alpha-Spec: α-Spec<rg41> (oogenesis, oogenesis) PMID:9053311
- Abd-B: Abd-B<D18> (embryonic stage) PMID:28392108; Abd-B<M1> (first instar larval stage) PMID:23633511; Abd-B<M1> (adult stage) PMID:23633511
- Apc (APC-like): Apc<Q8> (somatic clone) PMID:24788409; Apc<Q8> (adult stage) PMID:28708826
- Pc: Pc<3> (embryonic stage) PMID:28665982; Pc<15> (somatic clone, spermatogenesis) PMID:28698559
- RpS5b: RpS5b<G5346> (oogenesis, oogenesis) PMID:31551467; RpS5b<G5346> (germline clone, oogenesis, oogenesis) PMID:31551467
- PXo: PXo<PL00048> (adult stage, somatic clone) PMID:37138087
- asrij: asrij<9> (third instar larval stage) PMID:34295888
- ush: ush<VX22> (dominant, third instar larval stage) PMID:19737914
- gcm: gcm<N7-4> (embryonic stage) PMID:10588877; gcm<rA87.P> (adult stage) PMID:27886257
- cas: cas<24> (embryonic stage) PMID:36069896
- Diap1: Diap1<4> (adult stage, dominant) PMID:31548372
- numb: numb<UAS.cWa> (somatic clone, third instar larval stage) PMID:16508311
- dco: dco<3> (somatic clone) PMID:19364825; dco<3> (larval stage) PMID:16980976
- RanBPM: RanBPM<Δ> (somatic clone) PMID:18762575
- Cirl: Cirl<ΔGPS-NRS-lexA> (larval stage) PMID:36890234; Cirl<7TM.RFP.2xV5> (larval stage) PMID:36890234
- Csk: Csk<j1D8> (somatic clone) PMID:15254235; Csk<S030003> (somatic clone) PMID:15254235
- CG6420: Wdr20<34> (adult stage, cell non-autonomous, somatic clone) PMID:37798281; Wdr20<33> (adult stage, cell non-autonomous, somatic clone) PMID:37798281
- TER94: TER94<k15502> (adult stage, somatic clone) PMID:34547438
- Delta: Delta<RevF10> (adult stage, somatic clone) PMID:26887495; Delta<6B> (embryonic stage) PMID:28306050; Delta<9P> (embryonic stage) PMID:28306050; 1 more
- Khc: Khc<27> (adult stage, somatic clone) PMID:10749933; Khc<20> (adult stage, somatic clone) PMID:10749933
- tut (tumorous testis): tut<4> (recessive) PMID:25412508; tut<3> PMID:25412508; tut<1> PMID:25412508
- sl: sl<9> (adult stage, somatic clone) PMID:22132213; sl<1> (adult stage) PMID:22132213; sl<2> (adult stage) PMID:22132213; 2 more
- rin: rin<2> (somatic clone) PMID:23874212
- ci (cubitus interruptus): ci<5m.UAS> (oogenesis, oogenesis) PMID:11279500
- Tsc1: Tsc1<29> (cell autonomous, somatic clone) PMID:11390358; Tsc1<Q600X> (somatic clone) PMID:20434990; Tsc1<W243X> (adult stage, somatic clone) PMID:20038815; 1 more
- Pten: Pten<dj189> (somatic clone) PMID:10790335; Pten<117> (recessive, somatic clone) PMID:11171403
- RASSF8: RASSF8<6> PMID:19931458
- omd: omd<L26> (germline clone, progressive) PMID:36641752
- Uba1: Uba1<A1> (cell non-autonomous, somatic clone) PMID:19366732
- DIP-alpha: DIP-α<+2F> (adult stage) PMID:35385751
- H: H<WA> (oogenesis, oogenesis) PMID:38790181; H<mutNLS3NES> PMID:38790181
- Pi4KIIIalpha: Pi4KIIIα<C> (larval stage, somatic clone) PMID:29482721
- lz: lz<gal4> (third instar larval stage) PMID:28742844; lz<ts1> (heat sensitive) PMID:15879554
- ru (roughoid): ru<UAS.cWa> (pupal stage) PMID:25813543
- dap: dap<7867> (embryonic stage, recessive) PMID:27070787; dap<4> (embryonic stage) PMID:8980229
- so: so<3> (larval stage, somatic clone) PMID:9428512
- rk: rk<1> PMID:24814146
- ttk: ttk<D2-50> (recessive) PMID:24961800; ttk<1e11> (oogenesis, oogenesis) PMID:11641231
- tkv: tkv<8> (adult stage, somatic clone) PMID:31628141; tkv<4> (adult stage, somatic clone) PMID:31628141
- E(Pc): E(Pc)<1> (somatic clone, spermatogenesis) PMID:28196077
- hop (hopscotch): hop<Tum> (third instar larval stage) PMID:11919715; hop<Tum> (third instar larval stage) PMID:20688956; hop<Tum> (third instar larval stage) PMID:19737914; 3 more
- Xbp1: Xbp1<k13803> (adult stage, somatic clone) PMID:25166757
- Top1: Top1<77> (oogenesis, oogenesis) PMID:10885744
- Mkp3: Mkp3<P3> (adult stage) PMID:14701731; Mkp3<P1> (adult stage, somatic clone) PMID:14701731
- Mer: Mer<4>; Mer<4> (P-stage, somatic clone - tissue specific) PMID:36285521
- upd1: upd1<GMR.PB> PMID:14668372
- robo1: robo1<1> (somatic clone) PMID:35472309
- Nos: Nos<4.GMR.Tag:FLAG> (adult stage) PMID:15256486
- Alk (Anaplastic lymphoma kinase): Alk<Y1355S> (larval stage) PMID:35972154; Alk<F1251L> (larval stage) PMID:35972154
- polo: polo<S132408> (larval stage) PMID:17805297
- IntS9: IntS9<ex3> (germline clone, progressive) PMID:36641752
- Myt1: Myt1<1> (adult stage, cell autonomous, somatic clone) PMID:33207203
- cindr: cindr<RNAi.PC.PD.UAS> (pupal stage) PMID:25813543
- trr: trr<B> (adult stage, recessive, somatic clone) PMID:31112698
- amx (almondex): amx<1> (embryonic stage) PMID:28306050
- hrm: hrm<Δ1> (pupal stage) PMID:30318245
- CAP (CAP): CAP<49e> (embryonic stage) PMID:34323270
- wts (warts): wts<P1> (larval stage) PMID:16980976; wts<e26-1> (larval stage) PMID:29870719; wts<x1> (somatic clone) PMID:21078993
- Axn: Axn<S044230> (oogenesis, somatic clone) PMID:29093440; Axn<S044230> (oogenesis, somatic clone) PMID:12766776; Axn<1511> (oogenesis, somatic clone) PMID:29093440
- Rnf146: Rnf146<17> (adult stage) PMID:30796047
- ham: ham<SK1> (larval stage, somatic clone) PMID:33241994; ham<2> (dominant, larval stage) PMID:33241994
- Vav: Vav<ΔSH2-SH3> (pupal stage) PMID:25813543; Vav<G0147> (pupal stage, somatic clone) PMID:25813543; Vav<ΔMQR> (pupal stage) PMID:25813543; 2 more
- Gel: Gel<9.3> (embryonic stage 15) PMID:34162956
- ebd1: ebd1<Df5> (adult stage, cell non-autonomous, somatic clone) PMID:28708826; ebd1<240> (adult stage) PMID:28708826; ebd1<240> (adult stage, cell non-autonomous, somatic clone) PMID:28708826; 1 more
- cos: cos<1> (oogenesis, somatic clone) PMID:10769240; cos<H29> (oogenesis, somatic clone) PMID:29093440
- ex: ex<AP49> (cell non-autonomous, somatic clone) PMID:18095349; ex<k12913> (cell non-autonomous, somatic clone) PMID:18095349; ex<e1> (cell non-autonomous, somatic clone) PMID:18095349; 2 more
- Drice: Drice<Δ2C8> (larval stage) PMID:40914987
- aqz: aqz<1> (embryonic stage, recessive) PMID:29942698
- Myc: Myc<αTub84B.PBb> (cell autonomous, somatic clone) PMID:20951347
- aux: aux<F956X> (adult stage, somatic clone) PMID:35427486
- Raf: Raf<400B8> (spermatogenesis) PMID:11048723; Raf<11> (spermatogenesis) PMID:11048723
- l(3)mbt (lethal (3) malignant brain tumor): l(3)mbt<GM76> (oogenesis, somatic clone) PMID:29511022
- pnr: pnr<D1> (dominant, wandering third instar larval stage) PMID:31819023
- bam: bam<Δ86> (germline clone, oogenesis, oogenesis) PMID:39067502; bam<BG> (germline clone, oogenesis, oogenesis) PMID:39067502; bam<Δ86> (dominant) PMID:25412508; 2 more
- dpp (decapentaplegic): dpp<d6> (third instar larval stage) PMID:18815369; dpp<d6> (embryonic stage) PMID:18815369
- spen: spen<5> (adult stage, somatic clone) PMID:30452449; spen<9E34> (adult stage, somatic clone) PMID:30452449; spen<9C95> (adult stage, somatic clone) PMID:30452449
- Der-1: Der-1<SH1964> (adult stage, somatic clone) PMID:34547438; Der-1<Δ> (adult stage, somatic clone) PMID:34547438
- ohgt: ohgt<Ex2> (adult stage) PMID:27702999
- TSG101: TSG101<2> (larval stage, somatic clone) PMID:16256744
- Su(H): Su(H)<S269A> (larval stage) PMID:33937259; Su(H)<del47> (somatic clone) PMID:23185131; Su(H)<S269A> (embryonic stage) PMID:33937259
- Burs: Burs<Z5569> (adult stage, dominant) PMID:24814146
- Dsor1: Dsor1<F72S> (larval stage) PMID:36706752; Dsor1<E222K> (larval stage) PMID:36706752
- mir-958: mir-958<KO> (adult stage) PMID:34016750
- Msp300 (Muscle-specific protein 300 kDa): Msp300<sz75> (embryonic stage) PMID:34323270
- rl: rl<hs.Tag:NLS(SV40-largeT),Tag:HSV-1-gD> PMID:16308331; rl<Su23> (adult stage) PMID:10511556
- Sox100B: Sox100B<d1> (adult stage, somatic clone) PMID:32032550
- tws: tws<j11C8> (somatic clone) PMID:19374896
- erm: erm<unspecified> (larval stage) PMID:33241994
- Dhc64C: Dhc64C<4-19> (larval stage, somatic clone) PMID:21920316
- mir-31a: mir-31a<KO> (adult stage, somatic clone) PMID:28320737
- Pka-C1: Pka-C1<H2> (oogenesis, somatic clone) PMID:10769240
- Socs36E: Socs36E<EY06665> (somatic clone, spermatogenesis) PMID:38987866
- Pfdn2: Pfdn2<Δ10> (third instar larval stage) PMID:27025979

Further genes annotated to more specific terms (61):
yki, Pink1, MENE-MM15, su(comp)3R-1, Scm, srn, Iml1, Psn, Syx7, Rab5, ACC, egh, Vps2, hexe, beta-Spec, nerfin-1, Cul5, teu, l(2)talc, Dis3l2, Nprl2, crb, RpS21, Nprl3, l(2)k04301a,
otu, Lam, l(2)gd1, lace, Zfrp8, Stat92E, Vps36, prod, pon, gd, oho55DE, shi, Chsy, Sce, PPO1, Vps25, drpr, RpS6, slmb, l(2)k11512, stwl, Lkb1, hyd, mer-on-3, Pen,
boi, Sox15, mali, Su(var)2-1, dra, AP-2alpha, Debcl, snf, Mad, Chc, amanda
